# GABA-ergic synapse

Organism: Gallus gallus
Source: Gene Ontology annotations
Aspect: cellular component
Evidence codes: IBA biological aspect of ancestor; IEA electronic annotation

A synapse that uses GABA as a neurotransmitter. These synapses are typically inhibitory.

Genes annotated directly (1):
- LOC107054133 (uncharacterized LOC107054133): is active in, IBA; IEA | located in, IEA

Genes annotated directly: is active in, IEA (35):
- CSPG5 (chondroitin sulfate proteoglycan 5)
- ERBB4 (erb-b2 receptor tyrosine kinase 4)
- NPY (neuropeptide Y)
- SEMA7A (semaphorin 7A)
- EFNA5 (ephrin A5)
- SV2A (synaptic vesicle glycoprotein 2A)
- KCND2 (potassium voltage-gated channel subfamily D member 2)
- CACNA2D1 (calcium voltage-gated channel auxiliary subunit alpha2delta 1)
- MKLN1 (muskelin 1)
- KIF2A (kinesin heavy chain member 2A)
- SLC6A1 (solute carrier family 6 member 1)
- DISC1 (disrupted in schizophrenia 1)
- CNRIP1 (cannabinoid receptor interacting protein 1)
- CTBP1 (C-terminal binding protein 1)
- PCDH17 (protocadherin 17)
- AP3M2 (adaptor related protein complex 3 mu 2 subunit)
- DMD (dystrophin)
- LRRTM1 (leucine rich repeat transmembrane neuronal 1)
- LAMP5 (lysosomal associated membrane protein family member 5)
- LOC121106448 (SLIT and NTRK like family member 2)
- INSYN1 (inhibitory synaptic factor 1)
- ACAN (aggrecan)
- PLCB1 (phospholipase C beta 1)
- TRPV1 (transient receptor potential cation channel subfamily V member 1)
- SEMA4D (semaphorin 4D)
- CTBP2 (C-terminal binding protein 2)
- MDGA1 (MAM domain containing glycosylphosphatidylinositol anchor 1)
- GABRG2 (gamma-aminobutyric acid type A receptor gamma2 subunit)
- LRRTM2 (leucine rich repeat transmembrane neuronal 2)
- DRD2 (dopamine receptor D2)
- FGF22 (fibroblast growth factor 22)
- CACNA2D3 (calcium voltage-gated channel auxiliary subunit alpha2delta 3)
- SLC6A6 (solute carrier family 6 member 6)
- GUCY1A3 (guanylate cyclase 1 soluble subunit alpha)
- LHFPL4 (LHFPL tetraspan subfamily member 4)

Genes annotated directly: is active in, IBA; IEA (9):
NXPH1, SLITRK1, BSN, GABRR3, PTPRO, LRFN5, GABRR1, GABRB3, GABRD

Genes annotated directly: is active in, IBA (7):
- NXPH3 (neurexophilin 3)
- PCLO (piccolo presynaptic cytomatrix protein)
- ARHGEF9 (Cdc42 guanine nucleotide exchange factor 9)
- GABRP (gamma-aminobutyric acid type A receptor pi subunit)
- GABRQ (gamma-aminobutyric acid (GABA) A receptor, theta)
- GABRR2 (gamma-aminobutyric acid type A receptor rho2 subunit)
- LOC428967 (gamma-aminobutyric acid receptor subunit pi-like)

Genes annotated directly: located in, IEA (4):
CBLN3, GLRB, IGSF9B, SLC4A10

Identifier: GO:0098982
Parent terms: is a synapse
